Organism: Gallus gallus
Source: Gene Ontology annotations
Aspect: biological process
Evidence codes: IBA biological aspect of ancestor; IEA electronic annotation

Genes annotated directly (4):
- ADCY7 (adenylate cyclase 7): involved in, IEA
- CDH1 (cadherin 1): involved in, IEA
- SLC13A2 (solute carrier family 13 member 2): involved in, IBA; IEA
- SLC13A5 (solute carrier family 13 member 5): involved in, IEA

GO term: cellular response to lithium ion
Any process that results in a change in state or activity of a cell (in terms of movement, secretion, enzyme production, gene expression, etc.) as a result of a lithium (Li+) ion stimulus.
Identifier: GO:0071285
Parent terms: is a response to lithium ion; is a cellular response to metal ion
